Organism: Homo sapiens
Source: DisGeNET, all sources
Class: Disease or Syndrome

Score 0.3 or more (1):
CYP11B2

Score 0.1 to 0.3 (1):
- RHCG (Rh family C glycoprotein)

Score below 0.1, mostly text-mined (16):
POMC REN CYP21A2 NR0B1 MC2R CYP2C19 CYP17A1 HSD3B2 NR3C2 PTH SCNN1G TPO SLC30A10 CHD7 GGCT SLC30A8

Disease: Hypoaldosteronism
UMLS: C0020595
